Pax5 (paired box 5) (part 3 of 4)
Mus musculus, TFLink, small- and large-scale evidence

Targets, continued:
Igkv1-122, Rbmxl1, Smim5, Tatdn3, Leng8, Chl1, Ormdl3, Slc43a1, Urb2, Heatr3, Cnnm3, Adcy8, Dclre1b, Cebpzos, Pip4k2c, Usp22, Itga2b, Pxmp4, Acaa2, Smdt1, Plcxd1, Zfp157, Rasgrp4, Scp2, Igdcc4,
Kcnq1, Micos13, Psmf1, Pkig, Col15a1, Tmem80, Grpel1, Pithd1, Pwwp2b, Phf1, Use1, Pgap2, Usp21, Prss43, Vdr, Tsnax, Gatc, Slc22a13, Hsd17b10, Hecw2, Nudt2, Vpreb1b, Hic1, Mmp28, Galnt3,
Renbp, Gng8, Cpsf7, Cd5, Misp, Kcnh2, Kifc1, Lrrc73, Hebp1, Efcab3, Med28, Fam221b, Pglyrp1, Cmklr1, Tgif2, Amigo1, Gsto1, Noc3l, Srrm1, Trir, Clec2d, Taf1, Fhip2b, Lmbrd2, Zfp937,
Kcns2, Kirrel1, Rab11b, Nadk, Shmt1, Thoc3, Eif1a, Inka2, B4galnt3, Pak1, Zrsr2, Iqcc, Oat, Ipo13, Mrpl23, Cnga3, Pde7a, Mark4, Napb, Mosmo, Ilf2, Tmem14a, Gins2, Raver1, Tent4b,
Hsd17b14, Rnf20, Ifi205, Slc38a10, Patj, Lig1, Zfp597, Mrps35, Pmvk, Pcdh7, Rtn4ip1, Hsp90b1, Pdlim2, Tbc1d5, Dctn4, BB014433, Senp1, Cracr2a, Tbx20, Kcng2, Cdhr2, Tmem169, Vps33b, Ppp2r5b, Tmem231,
Whamm, Rfwd3, Hspb9, Vps29, Fam13b, Tbc1d4, Sae1, Wdr59, Epg5, Elfn1, Nipbl, Ndufa3, Mettl25b, Tomm7, Ly6g6d, Scarf2, Trav3-4, Tmed2, Rest, Unkl, Ano5, Zc3h8, Ypel2, Vps4a, Cenpc1,
Kcne3, Cyba, St7, Phrf1, Fech, Pyurf, Hsdl1, Manbal, Atf7, Pole2, Rnf185, Pyroxd1, Pinx1, Polr3d, Chaf1b, Ttc39b, Nav2, Helb, Fbxw5, Dbndd1, Selenoi, Tmem87a, Map4k3, Tex14, Pkn1,
Nop56, Kdf1, Wnt7b, Tiparp, Ston1, Fv1, Amdhd2, Mapk1ip1, Dnajc9, Pak3, Ifi206, Cyld, Fam90a1b, St8sia6, Slc5a9, Mpp4, Trpm7, Adnp2, Amdhd1, Tmem150a, Ccnl1, Ppp1r14b, Zscan26, Chm, Vwa8,
Rfx5, Slc38a12, Orc1, Agpat4, Eif3b, Zfp341, Gm17651, Svil, Trmt2a, Pced1b, Mok, Snx29, Cap1, Mcm7, Ints10, Supt7l, Smarcad1, Gm28557, Filip1l, Hadh, Nomo1, Fbxo44, Sec16a, Mis18a, Lrrc15,
Atg9a, Spindoc, Zbbx, Moxd2, Sass6, A630073D07Rik, Mbd2, Gpr108, Txndc5, Raly, Trim72, Gemin2, Elof1, Usp15, Ctbs, Upf2, Cope, Ythdc1, Smim14, Setd6, Srsf4, Brms1l, Nr3c2, Zfp579, Vps35,
Gm5617, Arrdc1, Pcp4l1, Nfkbiz, Dnajc7, Nnt, Bbs12, Prkx, Hcfc1, Snrpe, Fam222a, Slc18a1, Tra2a, Ifnlr1, Acot2, Tapt1, Zyg11a, Dedd2, Pdhb, Ciao1, N4bp1, Nat8f4, Pcdhga6, Clic5, Rmp64,
Rpe, Csgalnact2, Plagl2, Sh2d2a, Gsta4, Bambi, Bcat2, Sirt1, Zfp449, Abl2, Tm9sf2, Chi3l1, Tmem198b, Slc38a6, Abitram, Plek, Rmdn1, Hemk1, Nr4a2, Fig4, Lrrc20, Hacd3, Ccdc40, Ccdc90b, Trim27,
Rraga, Luc7l2, Brap, Litaf, Rassf1, Zswim7, Rgs9bp, Pdzd4, Ceacam1, Zp3r, Pias3, Krabd3, Dcaf5, Eda, Rbck1, Tsc22d1, Mex3b, Igkv3-4, Sel1l, Sox15, Bckdk, Zbtb20, Lzic, Mtcl2, B3galt5,
Pcdhb21, Nrip2, Gsdma, Clip2, Zdhhc1, Hspa4l, Zfp524, Nrxn2, Map7d2, Maged2, Tia1, Pex11a, Farp2, Pacsin1, Dop1a, Prpf4b, Was, Agtrap, Rmi1, Tbc1d32, Klhl35, Nhlrc2, Arl2, Nmt2, Xkrx,
Trav5-1, Cux2, Zfp251, Gfer, Coa6, Samd12, Rab17, Pabir2, Plxnb2, Golph3l, Elp5, Ppm1d, Gbp4, Skil, Ice1, Mon1b, Fam222b, Clk4, Prpf8, Arfgap1, Zfp429, Zfp830, Cops7b, Uevld, Arvcf,
Rab7b, Endov, Whr1, Fbxo45, Arhgap11a, Copz2, Sacm1l, Klra1, Ints2, Cldn7, Hsd17b8, Zbtb10, Ano6, Rpusd3, Pepd, Rhoh, Insr, Rpl37a, Snx32, Wdr24, Exog, Plekha4, Rpl21, Pi4kb, Srrd,
Polr2e, Psmd6, Asb7, Prkar1a, Tpi1, Mrpl16, Galnt16, Isca1, Uggt1, Cct8, Ypel4, Glt6d1, Pafah1b2, Zfp954, Pdia4, Isoc2a, Naa38, Uchl5, Rtl5, Mrps34, Dmac2, Pitpnb, Crybg1, Cmss1, Rpl10,
Rsph4a, Dnaaf8, Gbp5, Hagh, Eif4ebp1, Slc34a3, Ankib1, Rabgap1, Srp19, Mccc1, Tpst2, Mtx3, Bach2, Napsa, Ksr1, Fam32a, Safb, Strn4, Srsf11, Jmy, Ankef1, Polr3g, Piga, Irgm2, Kntc1,
Pacrg, Wars1, Fam13c, Pja2, Pura, Gm28047, Slc29a1, Ccdc63, Dtl, Triap1, Nxt1, Dpm3, Lmo2, Sh3bgrl2, Asic1, Surf2, Tap2, Ak7, Kcnmb1, Cemip2, Nelfcd, Pias2, Fgfr3, Olr1, Recql5,
Gm266, Prr19, Uaca, Mims2, Tgm2, Col4a3, Tsc22d4, Parp3, Ptrh2, Nme4, Gpn1, Hmgb3, Nudt19, Lin9, Osbpl8, Ndufa7, Kcnk7, Kremen1, Adgrl3, Osbpl10, Atp6v1h, Mybbp1a, Atg12, Gramd2b, Fam167a,
Hnrnpll, Plcl1, Mrpl30, C1galt1, Ldlr, Zc3h12d, Rad21, Actn4, Plk4, Klf4, Igf2bp2, Spata17, Depdc7, Fdx1, Mapk4, Rps9, Shoc2, Nuf2, Lims1, Esd, Dpp8, Gtf3c3, Ntng2, Upf1, Mnat1,
Cd300lf, Gm21738, Rapgef2, H2-DMb2, Degs1, Sgsm1, Adam22, Rnf126, Syncrip, Nrp1, Ap1s1, Atp11a, Naga, Atxn2, Ahcyl2, Kmt2d, Tbc1d24, Rpn2, Fbxl14, Thap4, Slc12a4, Thyn1, Dnajb1, Vwa7, Crot,
Lhx2, Cox5b-ps, Prkcz, Bccip, Igf1, Ric8a, Trim35, Lamb2, Cdk2ap1, H2-Aa, 3300002I08Rik, Alg6, Eef2k, Psmd3, Nfat5, Man1a2, Vcpip1, Cap2, Nherf2, Cnot8, Dgat2, Vps51, Itpkc, Scai, Gstt3,
Ddx3y, Zfp329, Fcgr2b, Imp4, Morc2a, Polr2k, Rab11fip5, Bsdc1, Ramp2, Zfyve26, Arhgdig, Ost4, Pou2f1, Zbtb37, Clec7a, Snx13, Aamdc, Timm44, Krt1, Natd1, Cox16, Clec4g, Bmal2, Ddx47, Tnnc2,
Retreg1, Paqr7, Fam227b, Rln1, Kcnip3, Zfp507, Erbb3, Ormdl1, Cytip, Plekhm3, Hmga1, Acot7, Gabpb2, Siglech, Sos1, Uqcrh, Klf10, Ift27, Hoxb5, Rrs1, Afg3l2, Thap12, Trappc6a, Cep250, Psmd10,
Tfap4, Camkk2, Setdb2, Srsf7, Slc6a21, Atp5mf, Samd1, BC034090, Flrt3, Sla, Glt28d2, Qser1, Hk1, Cox15, Smim29, Smim11, Rasa2, Kifc3, Bdnf, Sun2, Snn, Cacna1e, Epha2, Zswim9, Nlrx1,
Cd276, Abhd14b, Zfp553, Dohh, 9130213A22Rik, Tsen54, Dmxl1, Trib3, Tpst1, Or8g4, Ssbp1, Rabggtb, Batf2, Xtbd1, Map3k2, Tmem127, Spdl1, Dcaf8, Plekhb2, Gtf3a, Fbxo28, Osbpl9, Vamp8, Ndufb7, Lrrc4,
Gpr157, Ifih1, Lipm, Naa30, Prpf38a, Rps6ka5, Sec23b, Zkscan17, Slc3a2, Rpl28, Kmt5c, Ugt1a6a, Map2k1, Klhl22, Golga3, Prkcd, Angpt1, Homer2, Rps27l, Efr3a, Wdr91, Cxcr4, Slc15a3, Slc26a11, Smurf1,
Wdr5, Rnf139, Eef1g, Shisa5, Hgs, Treml4, Cep55, Rasa3, Cmtm8, Wapl, Zfp960, Tmem50b, Tsc2, Wasf1, Tsacc, Cox4i1, Aida, Syne3, Tmem53, Dennd6a, Vsig1, Sars1, Ubb, Yipf1, Rpn1,
Bud31, Mettl16, Lonrf1, Nfkbil1, Sptan1, Ccdc150, Ube2j1, Rimkla, Slc46a3, Dtd2, Ndufs5, Ppp2r5c, Lgals8, Map2k2, Fkbp7, Dctn1, B3galt9, Gpatch4, Atp6v1g2, Mrps22, Hnrnpab, Ppp4r3b, Hif1a, Fbxo27, Palb2,
Dnah17, C2cd2l, Pik3ca, Nrip3, H13, Hmx1, Tubgcp3, Deaf1, Ltbp1, Usf1, Cbx1, Rnf41, Spata31d1e, Epo, Mthfd1l, Chmp1b2, Lgals1, Rhobtb3, Gm49486, Gm26938, Jun, Coro7, Spata31f3, Dok3, Mmp11,
Armc7, Trmt13, Secisbp2, Hint3, Fam171a1, Flii, Cep89, Rai14, Ldaf1, Ier3ip1, Frmd5, Cd93, Tnfaip2, Pofut4, Tma16, Cask, Ebf1, Ptpru, Mettl21e, Mapre1, Ubqln2, Pik3r6, Ido1, Plekhf2, Grin1,
Sod1, Tdrp, Tmem119, Arid3c, Cxxc1, Pgd, Usp43, Fem1a, Napg, Tent5a, Ap3s2, Nus1, Cad, Id3, Abcb9, Aplp2, Npc1, Kat2b, Gsx1, Slc33a2, Rps12, Tmem68, Ppa1, Ephx2, Rfx3,
Msi2, Gm37240, Marf1, Arfip1, Barhl2, Invs, Nr5a1, Pigk, Pinlyp, Lrch1, Rpl6, Gm8369, Tomm40l, Arhgap35, Sprr2g, Lrrc8d, Hivep3, Sfmbt1, Zfp956, Pigl, Tatdn1, Mei4, Ndufb4, Hs2st1, Tsga13,
Zfp719, Nfkb1, Heatr1, Hibch, Cnot11, Ipo5, Kcnj11, Dusp2, Wdr70, Tas2r13, Rnft2, Cxcl16, Naa50, Stk11, Dnajc4, Meis3, Zfp385a, Zc3h14, Shroom3, Ilkap, Gpx4, Rock2, Hinfp, Dbil5, Apmap,
Sh3bp5, Esf1, Bdh2, Tmem267, Elovl3, Flna, Trmt2b, Gm2a, Tigd5, Pate2, Commd2, Kpnb1, Mrpl44, R3hcc1, Lyplal1, Ifrd1, Nop2, Ube2q2, Zfp661, Elmo2, Slc44a2, Pecr, Vps37c, Mblac1, Npr1,
Pop1, Ccdc69, Smu1, Top3a, Yrdc, Cftr, Bcorl1, Syt16, Oaz2, Smpdl3b, Dus1l, Gar1, Armh3, Spice1, Zbtb7a, Tmprss3, Bag1, Fbp1, Map3k12, Hspe1, Adamts6, Dnajc5b, Uxs1, H2-Q6, Gli1,
Rnf121, Prr11, Csnk2a2, Pfas, Vgf, Bank1, Phc2, Sun1, Slc7a6os, Mx1, Ccnk, Arhgap27, Sox17, Abl1, Sac3d1, Zc2hc1c, Inip, Cct3, Rcsd1, Arpc4, Rbmx2, Psen2, Slc9a2, Cdhr4, Rhebl1,
Cox10, Ywhaq, Zc4h2, Arfgef3, Rusc1, Mthfd1, Zfand6, Sash3, Ssr3, H1f2, Tle2, Psme3, Ralgds, Tyw1, Hpdl, Copz1, Klrb1c, Gm10778, Mndal, Fundc1, Lrrk2, Wnt9b, Axdnd1, Adgrl1, Selenoo,
Oga, Kif1a, Slc37a1, Stx8, Ccsap, Rps6kb1, Fgf15, Gm43552, Fam3a, Hnrnpl, Midn, Gabbr2, Churc1, Itpk1, Fastkd3, Traj47, Nploc4, Unc119b, Cdk12, Zbtb33, Lzts3, Dync2h1, Ppme1, Nanp, Pex6,
Adcy10, Nxnl1, Impdh1, Slc38a1, Trbv12-1, Wdcp, Eef1b2, R3hdm2, Zfp467, Taf6, Ercc8, Spag5, Fnip2, Rasgef1a, Pnpla2, Ccdc127, Uba7, Ctnnd1, Orai3, Izumo1, Cplane1, Miga2, Zfp446, Card19, Elovl6,
Tspyl2, Stt3a, Ttll1, Csnk1d, Tmx2, Arhgef19, Aff4, Utp23, Immt, Wasf2, Rnps1, Scrt1, Oasl2, Arid3a, Dnajc12, Elac2, Fscn1, Sack1f, Akain1, Il33, Pdgfc, Nr1h3, Trabd2b, Slc37a2, Insl6,
Cmc4, Notch1, Megf10, Ssmem1, Fancb, Ciz1, Helz2, Anxa2, Cop1, Zfp282, Rpl27a, Wnt4, Ubxn2a, Fxyd5, Sf3b1, Agpat1, Mpzl1, Sin3a, Hip1, Eef1e1, Vps52, Gdpd5, Nt5m, Arhgef17, Oas1d,
Slc20a1, Sh3rf3, Sema6b, Bltp3a, Syne2, Sema4d, Fam98a, Dagla, Glt8d1, Cd300c, Fam185a, Bbs7, Ndufa13, Tiprl, Commd6, Ctsb, Elob, Adcy7, Ube4a, Rbm14, Phtf2, Hexa, Smurf2, Zfp92, Slc25a1,
Cep295nl, Zpbp2, Rbm11, Myc, Atxn3, Adgre5, Gtf3c6, Gm9936, Gulp1, Zfp513, Cep41, Gapvd1, Ca8, Sema3b, Zfp462, Cilp2, Tsg101, Sumf2, Gm527, Ints7, Yars2, Lzts2, Gmeb2, Txn2, Tnfrsf13c,
Paxbp1, Bcl11a, Sp1, Pbk, Kdm5a, Pex26, Rora, Gphn, Vta1, Efcab9, Intu, Tradd, Pef1, Arhgap10, Zfp551, Smg1, Abcb10, Mdh1, Zcchc14, Cenps, Ifnar1, Cpne1, Zmpste24, Diras2, Rasl2-9,
Rpl38, Dlec1, Glt8d2, Nol6, Get4, Ubxn7, Drc8, Mpdu1, Kmt5a, Xpc, Gemin5, Slc25a22, Plekhh3, Wdr44, Jakmip1, Mtres1, Camkk1, Mrpl39, Spr, Apobec1, Mnmip1, Bcl7a, Coq6, Ccl6, Eif3l,
Ccdc162, Fxyd6, Hspa5, Fgf5, Zdhhc13, Spon1, Psmc6, P2ry6, Mapk14, Sec61a1, Adam15, Mettl8, Zbtb14, Cdc26, Rubcn, Prelid2, Nlrc3, Rgs19, Lmcd1, Tcf7, Sorl1, Uqcc5, Usp36, Polr1c, Odad3,
Rnf5, Ttc14, Dcph1, Polr1e, Cfap300, Ifrd2, Fhit, Ccdc42, Tex15, Unc93b1, Dennd1b, Trap1, Ctdsp2, Poll, Tent5b, Spidr, Gab2, Plxna1, Mtus2, Taf1d, Ncdn, Afap1l2, Nek2, Mphosph8, Irf2bpl,
Prpf6, Arhgap6, Scn4b, Ptpn22, Tmem181a, Mindy1, Septin10, Usp42, Rab4b, Amy2a1, L2hgdh, Ddx39b, Slc35b3, Mtmr9, Prss50, Abca2, Pard3, Sypl1, Il15ra, Smarca1, Kif5c, Rsl1d1, Ms4a4c, Txndc16, Baz2a,
Rras2, Haus6, Eif3d, Pdss2, Cfap97d1, Tmc6, Rab11fip1, Lyrm1, Cobll1, Gria2, Rbm12b2, Kank2, Gale, Stip1, Mterf1b, Pfkl, Bmp7, Zgpat, Adarb1, Cryba2, Ptprc, Fkbp6, Fktn, Homez, Foxp1,
Slc39a3, Serpina3g, Ttf1, Hlx, Zfp263, Kif1c, Lrrc71, Gas2l3, Ccdc116, St7l, Gucy1a1, Ropn1l, Blvra, Tmem209, Rasl11a, Ticrr, Twsg1, Mtnd5, Copb2, Emc9, Plekha1, Mapk3, Sgo1, Cebpz, Jade1,
Ccdc87, Ebp, Yju2, Dcaf10, Gls, Spaca9, Apex2, Myo1b, Atcay, Ercc2, Pld4, Creg1, Ptpn18, Tlr1, Zfpl1, Rab10, Igkc, Pcdha9, Zfp236, Tnni1, Zfp27, Strip2, Spryd3, Slc66a3, Samd4,
Mfap3l, Mxd3, Pnpla7, Vcp, Sh3kbp1, Popdc3, Pgam1, Sec63, Rpl3, Brpf3, Cdca2, Pcmtd1, Mturn, Pnma8b, Hmgn5, Tmem186, Kcng1, Gprin2, Klrd1, Fbxo30, Enkd1, Map1b, Twf1, Pofut2, Med15,
Gsk3a, Septin8, Cyhr1, Dipk1a, Scd2, Nkd2, Fastkd2, Zfp617, Dcaf1, Mrpl52, Golga2, Thumpd1, Shc4, Commd9, Epc2, Pde6d, Zfp512, Tmem41b, Nelfa, Slc5a3, Bpnt1, Trpm8, Ank2, Zbtb34, Rpusd2,
Tle4, Zfp235, U2af1l4, Umad1, Ppp2cb, Supt3, Btf3, Slc39a10, Med13l, Acad10, Kazn, Pdp2, Cyp1b1, Dll1, Accs, Dhx36, Gdf9, Trim68, Serf1, Inpp5k, Cass4, Slc35a1, Srrm2, Zfp668, Ttc3,
Tm7sf3, Gata2, Ascc2, Ccs, Cry2, Lamtor1, Zc3h12b, Lcor, Slf2, Nkx2-3, Nlrp3, Ing3, Trappc4, Mib2, Catip, Trim36, Crtac1, Cebpa, Ncoa5, Palm3, Dtd1, 2310061I04Rik, Phgdh, Sostdc1, Egfl6,
Tent5c, Nudt22, Cfi, Gm3336, Rbl1, Wdr46, Gm29609, Mff, Inpp5a, Trappc9, Fen1, Ocel1, Kcnma1, Anxa5, Raph1, Dnajc10, Ctnnbip1, Kif21b, Foxn4, Ctcf, Ceacam2, Med17, Dsn1, Macf1, Tnfrsf13b,
Tnnt1, Lkaaear1, Snrpd3, Zfp414, Ints13, Bin3, Wrap73, Mab21l3, Polh, Dennd6b, Ppp1ca, Fto, Emc2, Zc2hc1a, Ccdc92, Abhd17b, Btc, Gpank1, Nxnl2, Mlec, Cep152, Mroh1, Pigc, Mcph1, Afg2a,
Parvg, Lyg1, Dad1, Mrrf, Gpr34, Tnip1, Polr1has, Actl6b, Adrb1, Stk38l, Arsk, Pbrm1, Marcksl1, Pik3c2b, Ptprn2, Ofd1, Cfap97, Abtb3, Pomc, Ap4b1, Rpl23, Ezh1, Clasp1, Rabl2, Arhgef18,
Paics, Rpf1, Treml2, Ibtk, Dynlt4, Amer2, Smn1, Mfsd12, Mlst8, Nudc, Mst1r, Fgd5, Zfp113, Flywch1, Htra2, Elmo1, Eif3h, Med12, Kpna1, Nf2, Fmr1, Sbk1, Rps6, Etfb, Acad11,
Fbxl16, Dapp1, Ctxn1, Eif2d, Alkbh3, Igkv12-98, Hddc3, D3Ertd751e, Pcdhb1, Slco5a1, Csf1, Myl6b, Tgfbr1, Rab13, Smim10l1, Slc12a6, Scn5a, Calr3, Gng7, Rabepk, Fgf18, Apip, Tada2b, Nemp2, Malt1,
Zfas1, Pigq, Pou2af3, Spsb4, Zc3h12c, Mpg, Tgds, Atn1, Tmem143, Stk35, Tmed7, Tubd1, Tubb2a, Taok2, Stx12, Ttc28, Sri, Trmt61a, Fadd, Otub1, LTO1, Ctns, Tmem263, Ndufa5, Trhde,
Cdipt, Diablo, Eprs1, Atm, Slc25a39, Zfp950, Rnf170, Faxdc2, Bclaf3, Cnot4, Clk2, C1qbp, Phf7, Sfr1, Ankrd52, Tdrkh, Commd8, Ndufab1, Lars1, Tbcc, Kcna4, Mast1, Chst2, Btbd2, Mtcl1,
Hes5, Mapre2, Klk11, Abhd16a, Fndc11, Slc22a1, Rufy2, Popdc2, Dpp9, Lman2, Timm17b, Nmral1, Cntnap5c, Tax1bp3, Zfyve27, Psmd4, Ddx20, Cdc42ep2, Rnmt, Lypla1, Psmb1, Pnpla8, Vps13b, Galnt11, Opn3,
Igfbp4, Nt5dc3, Dnase1l3, Fars2, Dnah6, Or10aa1, Atp5mj, Lrtm3, Oard1, Ttc33, Sh3bp1, Ushbp1, Senp8, Cirbp, Fzd4, Ints8, Chmp2a, Fndc1, Nudt18, Clstn2, Gen1, Fgfr1op2, Smap2, Dll3, Nmd3,
Ccdc186, Mybl2, Kash5, Ptpn3, Zfp846, Sumf1, Asrgl1, Zfp715, Mpv17, Mien1, Ppm1k, Zfp511, Zbtb8a, Rars2, Ap3b1, Cdx1, Rcor3, Cldnd1, Rab3d, Mapre3, Neil3, Csnk1a1, Cyb5b, Rnf8, Usf2,
Ndufv1, Ccdc13, Rbm10, Synpo, Josd2, Slamf9, Bcas2, Spry4, Ptprb, Cers4, Gpr101, Ttll9, Xrn1, Cpsf2, Hacd1, Csrp1, Tbrg4, Ash2l, Zfc3h1, Hal, Cdk13, Hif3a, Ppfibp1, Ranbp3, Mta2,
Ptafr, Srcin1, Igkj2, Ppp2r5d, Abi2, Tollip, Nbr1, Gm10308, Gpbp1l1, Lin28b, Asb15, Zfp212, Lgalsl, Rpl27, Ctnna1, Slc15a4, Arid2, Lamc2, Evi5l, Lin54, Samd5, Zfp959, Zfp820, Mrpl49, Lrrc8a,
Rbm24, Cpne7, Edar, Piwil4, Dnajc19, Usp38, Gtf2h2, Mnd1, Tigd3, Arhgap24, Usp19, Sgms2, Abt1, Dnajc18, Rap2c, Cpne2, Gm15446, Ergic1, Mrps14, Ctif, Cars1, Rasgrf2, Meltf, Gm9925, Dera,
Timp3, Aldh9a1, Cuedc2, Fancc, Cptp, Wdr1, Zfp784, Clta, Acin1, Pfdn5, Tnfaip8l1, Hmg20a, Ehd2, Myg1, Acsl1, Gpr12, Susd4, Sp2, Cldn34c1, Tkt, Gltp, Zbtb43, Tac2, Frmd4a, Mmaa,
S1pr5, Cnp, Washc3, Arpc5, Trip11, Polr2g, Nol11, 2900026A02Rik, Hsd11b2, Calm2, Vstm2b, Rlf, Pabpc4, Grin2b, Lsm3, Kdm3b, Cdh2, Afdn, Igkv9-120, Tnfrsf1b, Ddb1, Inpp5f, Ap2s1, Atrx, Hnrnpa1,
Tuba1b, Itgb4, Chst10, Hhex, Pard6b, Fcho2, Cish, Rida, Eif4g1, Zcchc18, Fancg, P2ry10, Zswim4, Chst15, Gm11214, Gadd45g, Nubp2, Hspa9, Fbxo16, Patz1, Def6, Itpka, Zfp770, Kcnh1, Emg1,
Traip, Fcor, Nop9, Recql, Faap100, Abhd14a, Kcnc2, Nudt1, Ercc4, Commd3, Ceacam15, Vsnl1, Snx15, Tamalin, Cracdl, Caap1, Zfp316, Tysnd1, Ghsr, Areg, Bicd1, Xpnpep1, Polr3a, Naa80, Usp31,
Tdp2, Gfm2, Med21, Noc4l, Ptprs, Mterf1a, Lss, Phf21a, Dnm3, Wdr13, Npr2, Or2z8, Dab2, Rbis, Sntb1, Bcl6, Ets2, Slc6a3, Coq8b, Ppp1r14a, Etv6, Dscc1, Zfp574, Atp5mg, E4f1,
Rad54b, Grpr, Pdia5, Cdkl5, Fra10ac1, Akap8l, Hmgb2, Suclg1, Prkag1, Tpd52l2, Npm1, Spag9, Timcc, Slc22a12, Zmat5, Trim14, Cd320, Ipcef1, Pou6f1, Lmnb2, Rnf214, Sinhcaf, Ighv1-67, Cnnm4, Hcfc2,
Ptch2, Pla2g4a, Ralbp1, Flt3l, Stk39, Dnph1, Tmed8, Ankrd29, Scml4, Cox18, Irf2, Pcolce, Ankrd55, Ccdc85c, Ecd, Snu13, Arglu1, Tns3, Cbx6, Nt5c, Npas2, Sdf2l1, Elmod3, Camta1, Kirrel3,
Lsm1, Akr1c13, Tmem100, Pcdhb22, Akt2, Crebrf, Arid1b, Rbm7, Map4k5, Ccdc9, Tbx15, Ndufaf1, Prdm16, Rtf2, Trgv4, Gatb, Ears2, Cox7a1, Zdhhc7, Uap1l1, Tut7, Prdm11, Pdk1, Dnaaf2, Ykt6,
Por, Rpl41, Btbd18, Ces2h, Tmem198, Dock7, Mfng, Pomt1, Hip1r, Gm9978, Fsd1, Abcf3, Inpp1, Cpap, Rapgef6, Or1o3, Mgmt, Lyrm2, Wdr76, Naa40, Prcd, Hsh2d, Snx12, Kcnh4, Brca2,
Ube2s, Gfap, Smyd4, Pilrb1, Gtf2h4, Mapkapk5, Cenpe, Tyrobp, Dctn3, Mtg1, Adipor1, Cutc, Zdhhc9, Pcbp3, Gart, Dmrta2, Rnf7, Praf2, Tlk2, Mtmr6, Myo1g, Zfp300, Map1s, Lgr4, Trip4,
Il6ra, Hspa1l, Rpl19, Efhd1, Tmem160, Tmem168, Camk2g, Arhgef3, Aptx, Mapk8, Lrrc56, Mef2c, Smg7, Lpar2, Aph1a, Nipal1, Mrpl15, Nt5c2, Stk36, Narf, Sspo, Get3, Slf1, Socs4, Pou2f2,
Pakap, Psmb8, Fgfr2, D130043K22Rik, Gstm1, Htatsf1, Layn, Rpap3, Dync1li2, Atg5, Nherf1, Myh9, Cul3, Cep192, Ckmt1, Tle5, Tac4, Megf9, Bmyc, Mettl2, Atp2c2, Rragd, Kcnab2, Cotl1, Mrm3,
Pkd2l2, Vps33a, Becn1, Slc35a3, AB124611, Pde4a, Acat2, Gcn1, Vps18, Col16a1, Oplah, Foxa1, Crisp3, Fbxl21, Arfgef2, Fbxl20, Ptges, Gpr107, Ywhah, Slc25a10, Srgap1, Ttbk2, Tcea2, Stam, Rmi2,
Rnf213, Arhgef10l, Lif, Zdhhc4, Otulin, Scn1b, Frmd8, Atp8b4, Rhpn1, Arsg, Cep112, Zfp946, Cenpp, Chek1, Gas2, Zfp637, Phyhip, Gys1, Hp1bp3, Jmjd1c, Cd200, Mypop, Gtpbp1, Vamp5, Mlf2,
Nudcd2, Prss32, Rfc5, Qars1, Coq2, Uros, Nit2, Vopp1, Cep20, Serpini1, Cep128, Trbv2, Clhc1, Parp4, Armc1, Rchy1, Ints6, Igkv2-137, Rasl12, Tbc1d8, Gm21969, H2aj, Chst5, Krt12, Atg2a,
Cacna1h, Ap2b1, Pam, Chd1l, Myh10, Pigf, Man2a2, Ncbp3, Zfp11, Bmp10, Lrfn4, Angel2, Sestd1, Sit1, Pkm, Eral1, Trim21, Tanc2, 1700056E22Rik, Cdc42, H2ac8, Rnasel, Rab33b, Romo1, Bcor,
Nsmf, Stag3, Gtse1, Cdc7, Riox1, Ggn, Ubr1, Mfge8, Flot2, Cyp2d22, Spsb1, Gng14, Nup133, Mrpl37, Plin3, Trim56, Cep57l1, Pea15a, Grhl1, Kdm5c, Ppm1a, Hs6st1, Zfp473, Adh5, Ruvbl1,
Slc52a2, Tuft1, Ubac2, Chek2, Ikbkb, Ighv11-2, Exosc4, Yeats2, Zmat4, Vac14, Slc33a1, Tcf25, Patl1, Tmem203, Gpr137c, Stk26, Prc1, Ighv14-2, Brd3, Nrtn, Pdlim5, Psmb4, Eif2ak4, Orai2, Upk1b,
Impa2, Btf3l4, Uqcr10, Pisd, Hs1bp3, Fign, Gm21974, Zbtb22, Glis2, Nt5c3b, Mxd1, Gps1, Ino80e, Mcur1, Abhd3, Pxylp1, Uqcc3, Bnip1, Rabggta, Rhob, Map3k4, Prcp, Smyd5, Nedd4l, Gtf2i,
Rrp1b, Hyou1, Zfp248, Scn11a, Poglut2, Maneal, Syp, Tmx4, Anks3, Pradc1, Samhd1, Chadl, Zfp458, Togaram2, Plcb4, Desi2, Fuom, Mapk12, Ehbp1l1, Idh2, Crat, Mtmr10, Stap1, Kpna3, Zfp943,
Lrp1, Mrpl46, Cyth3, Gm49948, Iqgap1, Vapa, Khdrbs1, Jdp2, Rgs20, Zcchc24, Sbds, Cdkn1a, Nop53, Trappc2b, Nrde2, Uspl1, Nolc1, Brd9, Slc5a11, Cbx2, Ift122, Ano4, Med31, Las1l, Tgfbr3,
Exo1, Stx4a, Dyrk1a, Slc12a7, Xntrpc, Pitx2, Ippk, Amfr, Pygb, Hnrnpk, Psmd7, Slc35a4, Lin52, Glce, Acap2, Atp11b, Slc26a5, Lzts1, Foxd2, Xpot, Aimp1, Rgs12, Panx1, Ncf4, Gins4,
Ptgdr2, Slc12a9, Tspo, Gpr153, Psmd5, Camk2d, Rabif, Stk33, Slc22a5, Rfx1, Pipox, Drc2, Ankrd17, Kcnh7, Kif5b, Rad9a, Tlr2, Slc37a3, Ranbp10, Bzw1, Sez6l2, Onecut3, Phf8, Ece1, Zmym5,
Ap1ar, Ppp1r16b, Fance, Ubr3, Dync2i1, Tmem39b, Ift25, Tnfrsf23, Capsl, Cnot6, Pola2, Lrrc66, Sf3b6, Lipa, Zswim6, Psmd8, Nmbr, Fcmr, Cfap410, Kcnj10, Raet1e, Serf2, Med14, Zfp493, Atpaf1,
Sertad2, Ighv1-56, Ndel1, Atp5pd, Rnaseh2b, Phf14, Xirp1, Msrb3, Gstm5, Maff, Gm14548, Sec11a, Casp12, Snx25, Rabl3, Slc35g1, Borcs6, Rap1gap, Kdm4d, Defb29, Flt3, Fam241a, Lta4h, Cyyr1, Cacna1a,
Nfx1, Aprt, Ccdc180, Mettl15, Tmem256, Synj2bp, Gatd1, Rps7, Dhx32, Igk, Pgrmc2, Adamts10, Evl, Rad50, Flcn, Tchp, Dnaja4, Napa, Dph1, Taf7l, Edem2, Spart, Saysd1, Bche, Rad23a,
Tsfm, Brd7, Ms4a6b, Igkv12-44, Gpkow, Sfpq, Prdx2, Baiap2, A830005F24Rik, Dapk2, Amer3, Topbp1, Atg4d, Thumpd2, Aicda, Stat5b, Atg3, Csk, Rassf8, Rapgef1, Usf3, Spmip2, Cacna1g, Zfp687, Gstz1,
Ramp1, Cfap73, Psme2, Akap17b, Marchf8, Gsk3b, Mrpl14, Mus81, Ctsz, Abhd15, Ccdc51, Metap1d, Necab1, Sdhaf4, Bop1, Duoxa2, Gatad2b, Trappc2l, Ssna1, Zfp800, Col4a1, Rprd1b, Crls1, Myo1e, Babam1,
Tmem179, Mapk6, Ppfia3, Zfp12, Nphp4, Wdr93, Cdca5, Mrpl22, Mex3d, Tada3, Poc5, Pmf1, Zfp759, Ip6k1, Ift38, Ugcg, Slc7a8, Hnrnpu, Pbx3, Hnrnpr, Pnpla6, Pde8b, Afg3l1, Klhl11, Pafah2,
Polr3h, Ndufb9, Gmip, Cltc, C1ra, Yipf4, Cystm1, Tsn, Spef1, Ano10, Synj2, Senp2, Ino80, Kctd12, Lamtor4, Dck, Ccm2, Prkg1, Brox, Speer2, Gm15217, Speg, Slc38a11, Mboat1, Rrm1,
Myo9b, Rnf215, Ndufb5, Tsc22d3, Lin7c, Isca2, Fan1, Vpreb3, Smg9, Six6, Ggh, Tmed10, Naxe, Gm20458, Sycp2, Klra7, Wipi2, Ubr4, Tesmin, Slc2a8, Xrcc3, Timm10b, Tomm40, Prdm9, Ddx39a,
Hspd1, Trim24, Mydgf, Trim13, Lrp8, Med20, Map2k7, Mcm4, Slco4a1, Mad2l1bp, Dap3, Ccne2, Yy2, Chmp3, Igkv6-32, Ttc32, Slc26a2, Lcp1, Cplane2, Atg2b, Adgrd1, Tfdp2, Slc25a51, Hnrnpc, Mmp9,
Tmem9b, Slc60a1, Poli, Adap2, Pin4, Gpr142, Usp29, Ado, Rsf1, Hyi, Dpcd, H2ac7, Slc1a4, Maskbp3, Rps14, Osgepl1, Ndufaf8, Aga, Alg2, Kcnn4, Ctdsp1, Ly96, Klhl18, Cinp, Faim,
Crybg3, Tgs1, Entrep3, Plpp7, Atp8a1, Plin2, Mak16, Asphd2, Dzip1, Trim11, Zfp1007, Kmt5b, Slc16a1, Pon3, Glrx3, Atp2b4, Pycr1, Iqsec1, Guk1, Trgv3, Rdh14, Sgpl1, Hcn3, Rit1, Ggt1,
Coa3, Hmces, Ccdc71, Mars2, Mmgt1, Ddx50, Gatad1, Dtwd2, Baiap3, Pcdh1, Grin2c, Aldh3b1, Iqch, Yipf5, Rpl36a, Otud6b, Ndufc1, Jtb, Celsr1, Ywhaz, Rab11fip2, Slc39a9, Nat10, Irf3, Cfap100,
Ramacl, Pip4k2b, A930033H14Rik, Nmt1, Serpina3i, Chrdl2, Rhobtb2, Tex10, Ugdh, Abce1, Pdcd1lg2, Serac1, Mcm10, Foxo3, Itpripl1, Ankrd35, Wasl, Jmjd8, Fzd3, Zdhhc18, Taok3, Tmem183a, Tbc1d8b, Kifc2, Acsbg3,
Ski, Mroh8, Utp14b, Tha1, Klf11, Cmpk2, Clasrp, Clec16a, Npy, B3gat2, Lonrf3, Ddx42, Rnf24, Dlx4, Pcmtd2, Btg3, Ankhd1, Pphln1, Pdcd6ip, Cdan1, Slc52a3, Atpsckmt, Gabbr1, Stmn1, Tyms,
Mkrn1, Lhx6, Sap30l, Pcdhga4, Ciao2a, Aurkb, Mettl4, Letm2, C5ar2, Osgep, Gprc5c, Wdr47, Cd151, Comt, AW554918, H2ac22, Hs3st3b1, Smndc1, Lrpap1, Ppp1r12a, Pfkfb1, Pdcd5, Zfp109, Glcci1, Lhx3,
Ipo4, Srsf2, Slc39a14, Tmsb15b1, Yif1b, Prox2, Ndufa9, Pkdcc, Gnptab, Nop14, Capn2, Galr2, Sco1, Traj44, Idua, Etv1, Rad54l2, Aox4, Trim59, Glt6d2, Tmed9, Hmgn1, Itga8, Spred3, Ilk,
Ambra1, Vash1, Mgarp, Kras, Fgfrl1, R3hdm4, Shprh, Igkv9-123, Hdac1, Ntn5, Sec24d, Apba1, Taldo1, Nudt8, H2bc7, Ppp1cc, Bdp1, Mogs, Aldoa, Cdk7, Gpatch8, Ccdc148, Nup214, Erp44, Btbd9,
Stk32c, Srsf3, Gabpa, Ninj2, Kcnip2, Ache, Hdac9, Rbms1, Disp3, Kiss1r, Zkscan2, Ccpg1, Atp6v1b2, Cp, Zfp7, Usp32, Ankmy1, Ablim3, Zeb2, Tspan14, Smad3, Ephb6, Klhdc1, Endod1, Gm5111,
Macrod1, Sned1, Armcx1, Camsap1, Best1, Fbxl18, Brd10, Rft1, Mob3c, U2af2, H2-Ob, Trappc8, Ubn2, Gpd1l, Atp2c1, Wwc2, Trank1, Tssk3, Wdr83, Slc4a1ap, Rab7, Tpd52, Lrp12, B4galt5, Pigb,
Miga1, Plbd2, Zfp110, Slitrk3, Gnb1l, Rsad2, Nktr, Elp3, Pak1ip1, Sele, Siva1, Gal, Slc14a1, Stc2, Elk3, Itch, Nab1, Drc5, Kat6b, Uvrag, Smim19, Manf, Klra5, Fuca1, Bsnd,
Khdrbs2, Rrm2, Gpr18, Csn1s1, Spag7, Eif4h, Mdh2, Atosa, B3gat3, Cds1, Poglut1, A930002H24Rik, Zhx3, Cox6b1, Dexi, Akt1s1, Ankmy2, Mc1r, Gm14326, Smim1, Rrn3, Il24, Srd5a1, Derl1, Pex19,
Sec24b, Apool, Me3, Sh3bgrl, Pacs2, Plaur, Ctnna3, Celsr2, Morn1, Rbsn, Zfp418, Opa3, Limk2, Engase, Son, Apbb3, Aldh18a1, Arl8b, Appbp2, H2ac23, Calm1, Ceacam9, Mettl14, Mbd4, Eml6,
Zfp64, Mtg2, Ndfip1, Pag1, 1700069L16Rik, Rftn1, Unc5c, Suv39h2, Thsd1, Smim41, Col26a1, Nrip1, Ifi47, Tbl2, Ncoa7, Stard9, Seh1l, Itfg2, Ssh3, Acot3, Kctd14, Lipg, Dnlz, Tnfaip3, Vmn1r4,
Ccdc136, Bbs10, Ska3, Tbc1d23, Tshz1, Nampt, Clspn, C1d, Rab1b, Mrps28, Hmgxb4, Cdc42ep1, Nme3, Dcaf17, Emc6, Dusp5, Eif1, Lnpep, Hbp1, Pip5kl1, Auh, Mpst, Podn, Saxo6, Fbxo48,
Gckr, Xbp1, C1rl, Rag1, Egfl7, Peds1, Myom3, Ap3m1, Zmym1, Yme1l1, Rilpl1, Nemf, Cdk19, Ehbp1, Ppp3cc, Tmem120b, Srgn, Cipc, Osm, Tmem156, Slc25a38, Stk10, Snip1, Cdhr3, Mrpl9,
Pip4k2a, Gclm, Itgb1, Ttc7, Prkch, Nptn, Qrfpr, Ppp4r3a, Ruvbl2, Gtf2h3, Ap2a1, Syt17, Cdk9, Stx18, Htra3, Trim16, Slc27a3, Akirin2, Dot1l, Sema6a, Hmg20b, Gcc2, Tek, Spag17, Krtcap3,
Cks2, Gm20538, Brca1, Dennd1a, Prdm8, Ift80, Sorbs2, Rab35, Zmat2, Cfdp1, Mpp3, Ccdc83, Cops8, Dsel, Lyar, Podnl1, Dnah11, Cpne9, Magoh, Ppp1r3d, Zpr1, Otud7b, Bhlha15, Hira, Mphosph9,
Tpra1, Slc6a19, Tcn2, Snx10, Tsr1, Pdgfra, Tmem115, Psma4, Dusp11, 4930524J08Rik, Syndig1, Rab31, Carmil1, Rmdn3, Ighd, Timmdc1, Hpca, Slc39a6, Klf15, Sec22c, Birc2, Rnf11, Odr4, H3c1, Tmem154
